pH reduction (GO:0045851)
Homo sapiens, miEAA, GO Annotations indirect mature

microRNAs (16):
- hsa-miR-1247-3p
- hsa-miR-1321
- hsa-miR-149-3p
- hsa-miR-3175
- hsa-miR-4510
- hsa-miR-4537
- hsa-miR-4728-5p
- hsa-miR-4739
- hsa-miR-4756-5p
- hsa-miR-6127
- hsa-miR-6129
- hsa-miR-6130
- hsa-miR-6133
- hsa-miR-6785-5p
- hsa-miR-6827-5p
- hsa-miR-6883-5p
